# delta-hexachlorocyclohexane

Organism: Homo sapiens
Source: Harmonizome dataset CTD Gene-Chemical Interactions
Set type: chemical
Association: gene-chemical associations by manual literature curation
Measurement: association by literature curation

A hexachlorocyclohexane that has formula C6H6Cl6. (Chemical Entities of Biological Interest Ontology, CHEBI_39095)

Genes (18):
GSR, SHBG, AR, ESR2, CASP3, GABRB2, STAR, GABRB3, GABRG2, CAT, GABRB1, ESR1, GABRA4, NR1I2, GABRA6, FOS, CDIPT, GABRA1

Link: http://ctdbase.org/detail.go?type=chem&acc=C086916
